Organism: Mus musculus
Source: Enrichr library MGI Mammalian Phenotype 2017
Set type: genes associated with a phenotype

Genes (47):
Ahnak, Atf3, Bhlhe41, Ccr5, Cd274, Cd300lf, Cish, Ccr4, Col10a1, Ctse, Dmd, Dtx1, Dusp4, E2f1, Eif2ak2, Enpp3, Flg, Gpr84, Havcr1, Hrh1, Ifnb1, Ifng, Igha, Il27ra, Il4ra,
Il6, Lat, Mark2, Mefv, Mmp9, Nfatc2, Nfkb2, Pou2af1, Ppia, Mbp, Rad50, Retnlb, Rnf128, Samsn1, Spp1, Sirt7, Slc33a1, Stat4, Stk4, Tcra, Tnfrsf21, Tnfsf13

Gene list: MP:0008699 increased interleukin-4 secretion
